Organism: Homo sapiens
Source: Harmonizome dataset GeneSigDB Published Gene Signatures
Set type: PubMedID
Association: gene-PubMedID associations by PubMedID of publication reporting gene signature
Measurement: association by data aggregation

Genes (50):
AK2, AURKB, BUB1B, CCL4, CDC7, CDK1, CHEK1, CXCL10, DAPK1, EGFR, EPHA2, EPHB2, EPHB4, EPHB6, IRAK1, LCK, LIMK2, LYN, MALT1, MAP2K6, MAP3K5, MAP4K2, MAP4K4, MAPK1, MELK,
MET, MIB1, MPZL1, PDXK, PFKP, PGK1, PIK3CB, PIM1, PRKX, PRPS1, PTK7, RAF1, RPS6KA1, RYK, SGK1, SMG1, SRPK1, STK17B, STK38L, TLR1, TTK, UCK2, UGP2, VRK2, YES1

Gene list: 19808870-Table2
Study: PMID:19808870
Link: http://genesigdb.org/genesigdb/signaturedetail.jsp?signatureId=19808870-Table2
